protein import into mitochondrial matrix
Mus musculus, Gene Ontology annotations

The import of proteins with mitochondrial targeting sequence from the cytosol across the mitochondrial outer and inner membranes into the matrix via TOM-TIM23-PAM.

Identifier: GO:0030150
Synonyms: mitochondrial matrix protein import; protein transport into mitochondrial matrix; TOM-TIM23-PAM presequence matrix import pathway
Parent terms: is a protein transmembrane import into intracellular organelle; is a protein localization to mitochondrion; is a import into the mitochondrion; is a mitochondrial protein import pathway
Aspect: biological process
Evidence codes: IBA biological aspect of ancestor; IEA electronic annotation; ISO sequence orthology; ISS sequence or structural similarity

Genes annotated directly (12):
- Grpel2 (GrpE-like 2, mitochondrial): involved in, IBA; IEA; ISO
- Hsp90aa1 (heat shock protein 90, alpha (cytosolic), class A member 1): involved in, IEA
- Hspa4 (heat shock protein family A (Hsp70) member 4): involved in, ISO
- Samm50 (SAMM50 sorting and assembly machinery component): involved in, IEA; ISO
- Timm21 (translocase of inner mitochondrial membrane 21): involved in, IEA; ISS; IBA; ISO
- Timm50 (translocase of inner mitochondrial membrane 50): involved in, ISS; IBA; IEA; ISO
- Tomm20 (translocase of outer mitochondrial membrane 20): involved in, IEA; ISS; IBA; ISO
- Tomm22 (translocase of outer mitochondrial membrane 22): involved in, ISS; IBA; ISO; IEA
- Tomm34 (translocase of outer mitochondrial membrane 34): involved in, ISO
- Tomm40 (translocase of outer mitochondrial membrane 40): involved in, IEA; ISS; IBA; ISO
- Tomm7 (translocase of outer mitochondrial membrane 7): involved in, IEA
- Tomm70a (translocase of outer mitochondrial membrane 70A): involved in, IBA; ISO; IEA

Genes annotated directly: involved in, IBA (5):
- Dnajc15 (DnaJ heat shock protein family (Hsp40) member C15)
- Dnajc19 (DnaJ heat shock protein family (Hsp40) member C19)
- Dnlz (DNL-type zinc finger)
- Grpel1 (GrpE-like 1, mitochondrial)
- Romo1 (reactive oxygen species modulator 1)

Genes annotated directly: involved in, IEA; IBA (7):
Pam16, Timm17a, Timm17b, Timm23, Timm44, Tomm20l, Tomm40l
